Organism: Homo sapiens
Source: Probes & Drugs

Targets (4):
- AMPC: biochemical pActivity 4.0
- NPC1 (NPC intracellular cholesterol transporter 1): biochemical pActivity 7.05
- RAB9A (RAB9A, member RAS oncogene family): biochemical pActivity 7.4
- RORC (RAR related orphan receptor C): biochemical pActivity 5.38

Compound: PD231598
